CREB3L1 (cAMP responsive element binding protein 3 like 1)
Homo sapiens, ChEA3 tissue library, colon

Content: genes co-expressed with the factor in samples of this tissue

Co-expressed genes (300):
SLC35C1, B3GNT3, BCAS1, TTC39A, ST6GALNAC1, SLC37A1, FFAR4, SLC44A4, SACK1E, PPP1R11, AOC1, FUT3, TMEM214, TNFSF13, IL17RE, FUT6, CANT1, AGR2, TSPAN1, SERINC2, MAPK3, DOK4, FAM3D, TMEM127, VILL,
GPR153, CAPN5, TTC22, LRP10, KDELR2, SEC24D, FUT2, ZBTB7A, SCNN1A, S100A10, AGR3, CAPN9, FOXA3, SLC2A10, GMDS, RHOC, DAP, RIPK3, TRIM14, SCAMP2, CDC50B, CDC42EP5, MUC13, PRSS8, GALE,
RHBDL2, STYK1, CLTB, TNFRSF21, ABHD17C, TOR4A, SYTL5, TP53I11, CYB561, ARHGAP1, PARM1, B4GALNT3, ASL, QSOX1, PGCKA1, FA2H, TPSG1, DHRS9, MLPH, INAVA, ACHE, TMEM54, TMEM9B, RAB27A, ERP44,
PLAC8, TMPRSS2, SEMA4G, CYSTM1, MUC5B, SLC67A1, SDR16C5, SLC60A1, B3GALT5, HECTD3, B3GNT6, CHST5, VSIG2, KIAA0319L, PLEKHA7, TMEM176B, CLIC5, MGLL, ERN2, GBP3, RAP1GAP, HK2, RP11-77K12.7, B4GALT1, SDC1,
TMC4, ENTPD8, ELAPOR1, GALNT5, WNK4, CAMK2N1, RER1, PLA2G4F, TJP3, MUC4, FBLIM1, C1orf21, MRAP2, DBNDD2, MMP28, CCDC68, WWP2, CKMT1B, IL22RA1, DHDDS, PRSS16, NEURL1, SMPD3, CLRN3, TSPAN3,
CLDN3, PDLIM1, PPP1R14D, FAM114A1, SMPD1, GOLGA2, PTPRH, EFNA2, GALNT3, C6orf132, GCNT3, NHSL3, EPS8L3, ARF4, GIPC1, PHETA2, ATP2A3, TPD52, CEACAM6, RORC, KLC4, BEST2, GSDMB, TNFRSF1A, MISP,
FOXA2, INF2, PCDH1, ACVRL1, CACFD1, TFG, GBA1, SRC, LIPH, SLC39A7, TMEM176A, SLC45A3, SEC31A, ATOSB, TOX3, SEMA4B, GDPD3, VDR, ITM2C, SLC9A1, COXFA4L3, GORASP1, TFF1, ETHE1, MST1R,
MVP, SPINK5, TSPAN15, TAPBPL, DAB2IP, RAB25, CMIP, TAX1BP3, LRRC31, KLK1, TMEM164, GPX2, PRR13, DQX1, SDCBP2, TMEM45B, S100P, ENTPD6, PPP1R1B, GUCD1, GALNT7, YIPF3, BICDL2, COPG1, CEACAM5,
ZG16, PLEKHA6, BARX2, ADTRP, SELENOS, MUC2, SMAP1, CD63, HEPACAM2, GFUS, TP53INP2, GPR15LG, GOLM1, TCTA, SGPP2, ANKS4B, ST6GALNAC6, AC234582.1, TMEM125, PPARD, MUC12, PIP5K1B, HOXB13, MMP15, SERPINB6,
ANXA11, CALML4, NCSTN, SEL1L3, INPP1, SH3GLB1, CAPZB, FXYD3, LPCAT4, LAPTM4A, ACP3, SLPI, BDKRB2, STX19, PITPNM3, LRRC26, MINK1, BRPF3, DTX2, NIPAL2, MLX, CNPPD1, CA7, KIAA1217, GATA6,
CHMP2A, RASD2, MON1B, BAK1, ARSA, TNFRSF11A, CNNM4, SCP2, IL10RB, TBC1D2, CASP7, DUOX2, SMCO4, HID1, FHIP1B, CPTP, MINDY1, SIDT1, BMP2, MICALL2, CORO1B, CTSE, RETREG1, C2orf72, SLC22A23,
PTPN18, MOGAT2, TMEM184A, UNC5C, HNF1B, MUC1, PLGRKT, CLDN23, ITGB6, PGRMC2, ESRP2, TTC38, XDH, MOB3B, CLDN12, TC2N, TP53I3, SNX7, PTTG1IP, TMBIM4, MAPK13, FAM3A, NR3C2, AC009014.3, BCL2L14
